HIST2H2BE
Homo sapiens, miEAA, miRTarBase mature

microRNAs (40):
hsa-miR-6792-5p, hsa-let-7a-5p, hsa-miR-760, hsa-miR-424-5p, hsa-miR-7161-5p, hsa-miR-6865-5p, hsa-miR-16-5p, hsa-miR-6822-3p, hsa-miR-4766-5p, hsa-miR-6838-5p, hsa-miR-6745, hsa-miR-363-5p, hsa-miR-296-3p, hsa-miR-497-5p, hsa-miR-1289, hsa-miR-548u, hsa-miR-4483, hsa-miR-103a-3p, hsa-miR-1276, hsa-miR-5693, hsa-miR-15a-5p, hsa-miR-6769b-5p, hsa-miR-8057, hsa-miR-615-3p, hsa-miR-15b-5p,
hsa-miR-6748-5p, hsa-miR-6766-5p, hsa-miR-4309, hsa-miR-3198, hsa-miR-6756-5p, hsa-miR-423-5p, hsa-miR-195-5p, hsa-miR-1293, hsa-miR-877-3p, hsa-miR-6802-5p, hsa-miR-6815-5p, hsa-miR-146a-3p, hsa-miR-6769a-5p, hsa-miR-34a-5p, hsa-miR-4294
